Organism: Homo sapiens
Source: GenCC gene-disease validity submissions

Genes (1):
- TBX22 (T-box transcription factor 22): definitive (x-linked, ClinGen) PMID:11559848 PMID:14729838; strong (x-linked, Labcorp Genetics (formerly Invitae)) PMID:11559848 PMID:12374769; supportive (x-linked, Orphanet) PMID:11559848 PMID:12374769; strong (x-linked, PanelApp Australia) PMID:11559848 PMID:12374769; 1 more

Disease: cleft palate with or without ankyloglossia, X-linked
Identifier: MONDO:0010560
